Set: Sudan ebolavirus - Nakisamata secreted glycoprotein (gene: GP)
Species: Homo sapiens
Database: Enrichr library Virus-Host PPI P-HIPSTer 2020
Set type: human proteins that interact, or are predicted to interact, with a virus or viral protein
Resource: http://phipster.org/

Genes (9):
- CTLA4 (cytotoxic T-lymphocyte associated protein 4)
- SIRPB2 (signal regulatory protein beta 2)
- MPZL3 (myelin protein zero like 3)
- IGSF6 (immunoglobulin superfamily member 6)
- CD8B (CD8 subunit beta)
- IGSF3 (immunoglobulin superfamily member 3)
- YWHAH (tyrosine 3-monooxygenase/tryptophan 5-monooxygenase activation protein eta)
- TRGV3 (T cell receptor gamma variable 3)
- YWHAE (tyrosine 3-monooxygenase/tryptophan 5-monooxygenase activation protein epsilon)
